Organism: Xenopus laevis
Source: Gene Ontology annotations
Aspect: cellular component
Evidence codes: IEA electronic annotation

Genes annotated directly (1):
- dst.L (dystonin L homeolog): located in, IEA

Further genes annotated to more specific terms (146):
- tubb2b.S (tubulin beta 2B class IIb S homeolog)
- camsap1.S (calmodulin regulated spectrin associated protein 1 S homeolog)
- tuba1al.L (tubulin alpha 1a like L homeolog)
- pierce1.S (piercer of microtubule wall 1 S homeolog)
- klc1.L (kinesin light chain 1 L homeolog)
- spef1.S (sperm flagellar 1 S homeolog)
- katnal1.L (katanin p60 subunit A-like 1 L homeolog)
- vim.S (vimentin S homeolog)
- kif9.S (kinesin family member 9 S homeolog)
- dctn1.L (dynactin subunit 1 L homeolog)
- mid1.L (midline 1 L homeolog)
- ina.S (internexin neuronal intermediate filament protein alpha S homeolog)
- klc1.S (kinesin light chain 1 S homeolog)
- kif11.L (kinesin family member 11 L homeolog)
- ina.L (internexin neuronal intermediate filament protein alpha L homeolog)
- fmn1.L (formin 1 L homeolog)
- camsap2.L (calmodulin regulated spectrin associated protein family member 2 L homeolog)
- krt7.S (keratin 7 S homeolog)
- tuba5.S (tubulin alpha 5 S homeolog)
- wdr1.S (WD repeat domain 1 S homeolog)
- ska2.S (spindle and kinetochore associated complex subunit 2 S homeolog)
- krt61.L (keratin 61 L homeolog)
- krt78.5.L (keratin 78, gene 5 L homeolog)
- tuba5.L (tubulin alpha 5 L homeolog)
- tubal3.L (tubulin alpha like 3 gene 1 L homeolog)
- tubg1.L (tubulin gamma 1 L homeolog)
- krt62.L (keratin 62 L homeolog)
- nusap1.S (nucleolar and spindle associated protein 1 S homeolog)
- kif2a.L (kinesin heavy chain member 2A L homeolog)
- des.2.S (desmin, gene 2 S homeolog)
- klc4.S (kinesin light chain 4 S homeolog)
- camsap3.L (calmodulin regulated spectrin associated protein family member 3 L homeolog)
- nme7.L (NME/NM23 family member 7 L homeolog)
- prph.L (peripherin L homeolog)
- krt78.2.L (keratin 78, gene 2 L homeolog)
- tpx2.L (TPX2, microtubule-associated L homeolog)
- tuba1a.L (tubulin alpha 1a L homeolog)
- krt78.7.S (keratin 78, gene 7 S homeolog)
- dynlrb2.S (dynein light chain roadblock-type 2 S homeolog)
- tubal3.S (tubulin alpha like 3 gene 1 S homeolog)
- tuba1cl.2.L (tubulin alpha 1c like, gene 2 L homeolog)
- klhl21.L (kelch like family member 21 L homeolog)
- tmem214.L (transmembrane protein 214 L homeolog)
- tubb4a.S (tubulin beta 4A class IVa S homeolog)
- wdr1.L (WD repeat domain 1 L homeolog)
- tubb4a.L (tubulin beta 4A class IVa L homeolog)
- neff1.S (neuronal intermediate filament family member 1 S homeolog)
- krt61.S (keratin 61 S homeolog)
- krt59.L (keratin 59 L homeolog)
- cul3.L (cullin 3 L homeolog)
- nusap1.L (nucleolar and spindle associated protein 1 L homeolog)
- tubb6.S (tubulin beta 6 class V S homeolog)
- tuba1cl.2.S (tubulin alpha 1c like, gene 2 S homeolog)
- tuba1b.S (tubulin alpha 1b S homeolog)
- tuba1a.S (tubulin alpha 1a S homeolog)
- krt78.6.L (keratin 78, gene 6 L homeolog)
- krt62.S (keratin 62)
- spast.S (spastin S homeolog)
- nefm.S (neurofilament medium chain S homeolog)
- tuba4a.S (tubulin alpha 4a S homeolog)
- krt78.6.S (keratin 78, gene 6 S homeolog)
- aurka.S (aurora kinase A S homeolog)
- kif11.S (kinesin family member 11 S homeolog)
- krt78.9.L (keratin 78, gene 9 L homeolog)
- tuba1c.S (tubulin alpha 1c S homeolog)
- krt8.2.L (keratin 8 L homeolog)
- krt78.9.S (keratin 78, gene 9 S homeolog)
- krt78.3.L (keratin 78, gene 3 L homeolog)
- tube1.L (tubulin epsilon 1 L homeolog)
- tubz1.L (zeta tubulin L homeolog)
- nefl.L (neurofilament light chain L homeolog)
- rtn2.L (reticulon 2 L homeolog)
- arl3.S (ARF like GTPase 3 S homeolog)
- aurka.L (aurora kinase A L homeolog)
- tuba1b.L (tubulin alpha 1b L homeolog)
- tuba4a.L (tubulin alpha 4a L homeolog)
- kcnab2.L (potassium channel, voltage gated subfamily A regulatory beta subunit 2 L homeolog)
- des.S (desmin, gene 1 S homeolog)
- cfap126.L (cilia and flagella associated protein 126 L homeolog)
- krt8.2.S (keratin 8 S homeolog)
- vim.L (vimentin L homeolog)
- tubb.S (tubulin beta class I S homeolog)
- haus8.L (HAUS augmin like complex subunit 8 L homeolog)
- map1b.S (microtubule associated protein 1B S homeolog)
- spast.L (spastin L homeolog)
- eml4.S (echinoderm microtubule associated protein like 4 S homeolog)
- cep57l1.L (centrosomal protein 57kDa-like 1 L homeolog)
- katnal2.L (katanin p60 subunit A-like 2 L homeolog)
- dynlrb1.L (dynein light chain roadblock-type 1 L homeolog)
- cspp1.L (centrosome and spindle pole associated protein 1 L homeolog)
- cul3.S (cullin 3 S homeolog)
- krt78.3.S (keratin 78, gene 3 S homeolog)
- tubd1.L (tubulin delta 1 L homeolog)
- krt80.L (keratin 80, type II L homeolog)
- krt78.8.L (keratin 78, gene 8 L homeolog)
- krt78.L (keratin 78, gene 1 L homeolog)
- haus3l.L (HAUS augmin like complex subunit 3 like L homeolog)
- tubb4b.S (tubulin beta 4B class IVb S homeolog)
- nefl.S (neurofilament light chain S homeolog)
- atat1.L (alpha tubulin acetyltransferase 1 L homeolog)
- camsap2.S (calmodulin regulated spectrin associated protein family member 2 S homeolog)
- atat1.S (alpha tubulin acetyltransferase 1 S homeolog)
- map6.S (microtubule associated protein 6 S homeolog)
- tuba1cl.3.L (tubulin alpha 1c like, gene 3 L homeolog)
- nefm.L (neurofilament medium chain L homeolog)
- ska2.L (spindle and kinetochore associated complex subunit 2 L homeolog)
- tpx2.S (TPX2, microtubule-associated S homeolog)
- krt8.S (keratin 8, gene 1 S homeolog)
- krt8.L (keratin 8, gene 1 L homeolog)
- kif2c.S (kinesin family member 2C S homeolog)
- map6.L (microtubule associated protein 6 L homeolog)
- dph2.L (diphthamide biosynthesis 2 L homeolog)
- tubb3.L (tubulin beta 3 class III L homeolog)
- tubal3.2.L (tubulin alpha like 3, gene 2 L homeolog)
- ska3.L (spindle and kinetochore associated complex subunit 3 L homeolog)
- tubb4b.L (tubulin beta 4B class IVb L homeolog)
- map1a.S (microtubule associated protein 1A S homeolog)
- csnk1a1.L (casein kinase 1 alpha 1 L homeolog)
- clmp.L (CXADR-like membrane protein L homeolog)
- synm.L (synemin L homeolog)
- tuba8.L (tubulin alpha 8 L homeolog)
- des.L (desmin, gene 1 L homeolog)
- krt78.7.L (keratin 78, gene 7 L homeolog)
- fgf13.L (fibroblast growth factor 13 L homeolog)
- krt7.L (keratin 7 L homeolog)
- tuba8.S (tubulin alpha 8 S homeolog)
- katnal1.S (katanin p60 subunit A-like 1 S homeolog)
- tubb3.S (tubulin beta 3 class III S homeolog)
- krt78.4.L (keratin 78, gene 4 L homeolog)
- ift70a.S (intraflagellar transport 70a S homeolog)
- tubg1.S (tubulin gamma 1 S homeolog)
- cfap20.S (cilia and flagella associated protein 20 S homeolog)
- klc4.L (kinesin light chain 4 L homeolog)
- neff1.L (neuronal intermediate filament family member 1 L homeolog)
- cimip2c.S (ciliary microtubule inner protein 2C S homeolog)
- tekt4.S (tektin 4 S homeolog)
- cimip2b.S (ciliary microtubule inner protein 2B S homeolog)
- tubb6.L (tubulin beta 6 class V L homeolog)
- prph.S (peripherin S homeolog)
- tuba1l.S (tubulin alpha 1 like S homeolog)
- XB22063824.L (tubulin like L homeolog)
- dynlrb1.S (dynein light chain roadblock-type 1 S homeolog)
- tubb.L (tubulin beta class I L homeolog)
- map1b.L (microtubule associated protein 1B L homeolog)
- krt78.4.S (keratin 78, gene 4 S homeolog)
- tubb2b.L (tubulin beta 2B class IIb L homeolog)

GO term: polymeric cytoskeletal fiber
A component of the cytoskeleton consisting of a homo or heteropolymeric fiber constructed from an indeterminate number of protein subunits.
Identifier: GO:0099513
Parent terms: is a supramolecular fiber; part of cytoskeleton
Child terms with annotated genes: microtubule (99); intermediate filament (44); actin filament (3)
